Gene list: Spondyloepimetaphyseal Dysplasia
Species: Homo sapiens
Database: Enrichr library GeDiPNet 2023
Set type: genes associated with a disease
Resource: http://gedipnet.bicnirrh.res.in/

Genes (15):
ACAN, B3GALT6, BGN, COL2A1, DDR2, DDRGK1, EXOC6B, IARS2, KIF22, MATN3, MMP13, NANS, PAPSS2, TONSL, TRIM14
